Organism: Bos taurus
Source: Gene Ontology annotations
Aspect: biological process
Evidence codes: IEA electronic annotation; ISS sequence or structural similarity

Genes annotated directly (1):
- TMED10 (transmembrane p24 trafficking protein 10): involved in, ISS; IEA

GO term: protein localization to ERGIC
A process in which a protein is transported to, or maintained in, a location within the endoplasmic reticulum-Golgi intermediate compartment (ERGIC).
Identifier: GO:0106272
Parent terms: is a protein localization to Golgi apparatus
